Organism: Homo sapiens
Source: DISEASES (Jensen lab), experiments channel; confidence from 1 to 5

Genes annotated directly: confidence 2, TIGA (25):
- HLA-DPB1 (major histocompatibility complex, class II, DP beta 1)
- MCCD1 (mitochondrial coiled-coil domain 1)
- EGFL8 (EGF like domain multiple 8)
- RNF5 (ring finger protein 5)
- HLA-B (major histocompatibility complex, class I, B)
- DDX39B (DExD-box helicase 39B)
- GPSM3 (G protein signaling modulator 3)
- HSD17B8 (hydroxysteroid 17-beta dehydrogenase 8)
- RXRB (retinoid X receptor beta)
- MICB (MHC class I polypeptide-related sequence B)
- SLC39A7 (solute carrier family 39 member 7)
- PRRT1 (proline rich transmembrane protein 1)
- ATF6B (activating transcription factor 6 beta)
- HLA-DRB5 (major histocompatibility complex, class II, DR beta 5)
- HLA-DPA1 (major histocompatibility complex, class II, DP alpha 1)
- PPT2 (palmitoyl-protein thioesterase 2)
- FKBPL (FKBP prolyl isomerase like)
- TNXB (tenascin XB)
- AGER (advanced glycosylation end-product specific receptor)
- AGPAT1 (1-acylglycerol-3-phosphate O-acyltransferase 1)
- HLA-DOA (major histocompatibility complex, class II, DO alpha)
- HLA-DQA1 (major histocompatibility complex, class II, DQ alpha 1)
- HLA-DRB1 (major histocompatibility complex, class II, DR beta 1)
- PBX2 (PBX homeobox 2)
- COL11A2 (collagen type XI alpha 2 chain)

Genes annotated directly: confidence 1, TIGA (115):
- ABCF1 (ATP binding cassette subfamily F member 1)
- ABHD16A (abhydrolase domain containing 16A, phospholipase)
- ACACB (acetyl-CoA carboxylase beta)
- ACTRT2 (actin related protein T2)
- ADGRV1 (adhesion G protein-coupled receptor V1)
- AIF1 (allograft inflammatory factor 1)
- ATAT1 (alpha tubulin acetyltransferase 1)
- ATP6V1G2 (ATPase H+ transporting V1 subunit G2)
- B3GALT4 (beta-1,3-galactosyltransferase 4)
- BTNL2 (butyrophilin like 2)
- C2 (complement C2)
- C4A (complement C4A (Chido/Rodgers blood group))
- C4B (complement C4B (Chido/Rodgers blood group))
- C6orf136 (chromosome 6 open reading frame 136)
- C6orf15 (chromosome 6 open reading frame 15)
- CEP135 (centrosomal protein 135)
- CFB (complement factor B)
- CLIC1 (CLIC family member 1)
- CYP21A2 (cytochrome P450 family 21 subfamily A member 2)
- DAXX (death domain associated protein)
- DDAH2 (DDAH family member 2, ADMA-independent)
- DHX16 (DEAH-box helicase 16)
- DXO (decapping exoribonuclease)
- EHMT2 (euchromatic histone lysine methyltransferase 2)
- EXOC1 (exocyst complex component 1)
- EXOC1L (exocyst complex component 1 like)
- FABP7 (fatty acid binding protein 7)
- FLOT1 (flotillin 1)
- FOXN4 (forkhead box N4)
- GNL1 (G protein nucleolar 1)
- GSDMA (gasdermin A)
- GSDMB (gasdermin B)
- HLA-C (major histocompatibility complex, class I, C)
- HLA-DOB (major histocompatibility complex, class II, DO beta)
- HLA-DQA2 (major histocompatibility complex, class II, DQ alpha 2)
- HLA-DQB2 (major histocompatibility complex, class II, DQ beta 2)
- HLA-DRA (major histocompatibility complex, class II, DR alpha)
- HLA-F (major histocompatibility complex, class I, F)
- HLA-G (major histocompatibility complex, class I, G)
- HSPA1A (heat shock protein family A (Hsp70) member 1A)
- HSPA1B (heat shock protein family A (Hsp70) member 1B)
- HSPA1L (heat shock protein family A (Hsp70) member 1 like)
- IER3 (immediate early response 3)
- IGF2 (insulin like growth factor 2)
- IKZF3 (IKAROS family zinc finger 3)
- IL1RN (interleukin 1 receptor antagonist)
- INS-IGF2 (INS-IGF2 readthrough)
- LRRC3C (leucine rich repeat containing 3C)
- LSM2 (LSM2 homolog, U6 small nuclear RNA and mRNA degradation associated)
- LST1 (leukocyte specific transcript 1)
- LTA (lymphotoxin alpha)
- LTB (lymphotoxin beta)
- LY6G5B (lymphocyte antigen 6 family member G5B)
- LY6G5C (lymphocyte antigen 6 family member G5C)
- LY6G6C (lymphocyte antigen 6 family member G6C)
- LY6G6D (lymphocyte antigen 6 family member G6D)
- LY6G6F (lymphocyte antigen 6 family member G6F)
- MDC1 (mediator of DNA damage checkpoint 1)
- MPIG6B (megakaryocyte and platelet inhibitory receptor G6b)
- MRPS18B (mitochondrial ribosomal protein S18B)
- MSH5 (mutS homolog 5)
- MUC21 (mucin 21, cell surface associated)
- MUC22 (mucin 22)
- MUCL3 (mucin like 3)
- NCR3 (natural cytotoxicity triggering receptor 3)
- NELFE (negative elongation factor complex member E)
- NEU1 (neuraminidase 1)
- NFKBIL1 (NFKB inhibitor like 1)
- NOTCH4 (notch receptor 4)
- NRM (nurim)
- ORMDL3 (ORMDL sphingolipid biosynthesis regulator 3)
- PAX8 (paired box 8)
- PFDN6 (prefoldin subunit 6)
- PKIB (cAMP-dependent protein kinase inhibitor beta)
- POLR1H (RNA polymerase I subunit H)
- PPP1R10 (protein phosphatase 1 regulatory subunit 10)
- PPP1R11 (protein phosphatase 1 regulatory inhibitor subunit 11)
- PPP1R18 (protein phosphatase 1 regulatory subunit 18)
- PRR3 (proline rich 3)
- PSD4 (pleckstrin and Sec7 domain containing 4)
- PSMB8 (proteasome 20S subunit beta 8)
- PSMB9 (proteasome 20S subunit beta 9)
- PSMD3 (proteasome 26S subunit, non-ATPase 3)
- PSORS1C1 (psoriasis susceptibility 1 candidate 1)
- RGL2 (ral guanine nucleotide dissociation stimulator like 2)
- RING1 (ring finger protein 1)
- RNF39 (ring finger protein 39)
- RPS18 (ribosomal protein S18)
- SAPCD1 (suppressor APC domain containing 1)
- SFTA2 (surfactant associated 2)
- SKIC2 (SKI2 subunit of superkiller complex)
- SLC44A4 (solute carrier family 44 member 4)
- SMPDL3A (sphingomyelin phosphodiesterase acid like 3A)
- SOX9 (SRY-box transcription factor 9)
- TAP1 (transporter 1, ATP binding cassette subfamily B member)
- TAP2 (transporter 2, ATP binding cassette subfamily B member)
- TAPBP (TAP binding protein)
- TNF (tumor necrosis factor)
- TRIM10 (tripartite motif containing 10)
- TRIM15 (tripartite motif containing 15)
- TRIM31 (tripartite motif containing 31)
- TRIM40 (tripartite motif containing 40)
- TSBP1 (testis expressed basic protein 1)
- TTC34 (tetratricopeptide repeat domain 34)
- TUBB (tubulin beta class I)
- UNG (uracil DNA glycosylase)
- VARS1 (valyl-tRNA synthetase 1)
- VARS2 (valyl-tRNA synthetase 2, mitochondrial)
- VPS52 (VPS52 subunit of GARP complex)
- VWA7 (von Willebrand factor A domain containing 7)
- WDR46 (WD repeat domain 46)
- WHR1 (winged helix repair factor 1)
- ZBTB12 (zinc finger and BTB domain containing 12)
- ZBTB22 (zinc finger and BTB domain containing 22)
- ZPBP2 (zona pellucida binding protein 2)

Term: cervical cancer
A female reproductive organ cancer that is located in the cervix.
Identifier: DOID:4362
Synonyms: cancer of cervix; cancer of the cervix; cancer of the uterine cervix; cervix cancer; cervix cancers; cervix uteri cancer
Parent terms: is a uterine cancer; is a Uterine Cervical Neoplasms
